Organism: Danio rerio
Source: Gene Ontology annotations
Aspect: molecular function
Evidence codes: IBA biological aspect of ancestor; IDA direct assay; ISS sequence or structural similarity

Genes annotated directly (2):
- slc15a1b (solute carrier family 15 member 1b): enables, IDA PMID:20953145
- slc38a2 (solute carrier family 38 member 2): enables, ISS

Genes annotated directly: enables, IBA (9):
slc43a1a, slc7a8a, slc1a2b, slc1a6, slc7a10a, slc6a19a.2, slc7a5, slc7a8b, slc7a10b

Further genes annotated to more specific terms (9):
- slc38a6 (solute carrier family 38 member 6)
- slc6a14 (solute carrier family 6 member 14)
- si:dkey-126h10.1 (si:dkey-126h10.1)
- slc25a38b (solute carrier family 25 member 38b)
- slc38a7 (solute carrier family 38 member 7)
- slc38a9 (solute carrier family 38 member 9)
- mfsd12a (major facilitator superfamily domain containing 12a)
- slc38a5a (solute carrier family 38 member 5a)
- slc25a38a (solute carrier family 25 member 38a)

GO term: neutral L-amino acid transmembrane transporter activity
Enables the transfer of neutral L-amino acids from one side of a membrane to the other. Neutral amino acids have side chains with no charge at pH 7.3.
Identifier: GO:0015175
Synonyms: neutral amino acid transmembrane transporter activity
Parent terms: is a amino acid transmembrane transporter activity
Child terms with annotated genes: beta-alanine transmembrane transporter activity (1); neutral L-amino acid:sodium symporter activity (2); L-asparagine transmembrane transporter activity (3); L-glutamine transmembrane transporter activity (5); glycine transmembrane transporter activity (5); L-leucine transmembrane transporter activity (1); alanine transmembrane transporter activity (3); L-cysteine transmembrane transporter activity (1)
